Organism: Sus scrofa
Source: Gene Ontology annotations
Aspect: molecular function
Evidence codes: IBA biological aspect of ancestor; IEA electronic annotation; ISS sequence or structural similarity

Genes annotated directly (4):
- FAM110C (family with sequence similarity 110 member C): enables, IBA; IEA
- SPAST (spastin): enables, IEA; ISS
- TBCE (tubulin folding cofactor E): enables, IBA
- TRAPPC14 (trafficking protein particle complex subunit 14): enables, IEA; IBA

Genes annotated directly: enables, IEA (21):
- ARL4C (ADP ribosylation factor like GTPase 4C)
- BEX4 (brain expressed X-linked 4)
- CAV3 (caveolin 3)
- DIP2B (disco interacting protein 2 homolog B)
- DLEC1 (DLEC1 cilia and flagella associated protein)
- EML4 (EMAP like 4)
- ENKD1 (enkurin domain containing 1)
- FNTA (farnesyltransferase, CAAX box, subunit alpha)
- FYN (FYN proto-oncogene, Src family tyrosine kinase)
- HDAC6 (histone deacetylase 6)
- INO80 (INO80 complex ATPase subunit)
- PACRG (parkin coregulated)
- RACGAP1 (Rac GTPase activating protein 1)
- SETD2 (SET domain containing 2, histone lysine methyltransferase)
- SNCA (synuclein alpha)
- SPMIP6 (sperm microtubule inner protein 6)
- TAOK1 (TAO kinase 1)
- TBCB (tubulin folding cofactor B)
- TTLL7 (tubulin tyrosine ligase like 7)
- WASHC1 (WASH complex subunit 1)
- WIPF3 (WAS/WASL interacting protein family member 3)

GO term: alpha-tubulin binding
Binding to the microtubule constituent protein alpha-tubulin.
Identifier: GO:0043014
Synonyms: alpha tubulin binding
Parent terms: is a tubulin binding
